Disease: Intestinal Atresia
Species: Homo sapiens
Database: DisGeNET, all sources
UMLS: C0021828
Class: Disease or Syndrome

Score 0.1 to 0.3 (9):
FGF10, FGFR2, CHRM3, ITGA6, ITGB4, SIN3A, TTC7A, ERGIC1, STPG4

Score below 0.1, mostly text-mined (11):
MIR211, MYCN, NOTCH1, PLAGL1, SLC2A1, SLC2A2, SLC2A5, SLC5A1, MEG3, SLC2A7, RFX6
